Organism: Homo sapiens
Source: Harmonizome dataset CORUM Protein Complexes
Set type: protein complex
Association: protein-protein complex associations from curated complexes
Measurement: association by literature curation

Genes (33):
DDX46 SNRPB2 SF3B2 SNRPG TRAP1 SF3B5 RBM17 SNRPD2 SF3B4 SMNDC1 SF3A1 SF3A2 SRSF1 SF3B3 SF3B6 SF3B1 DHX15 SNRPB SF3A3 U2SURP SNRPD3 U2AF2 U2AF1 DNAJC8 SNRPE
CHERP HMG20B PHF5A HSPD1 PUF60 SNRPF SNRPA1 SNRPD1

Gene list: 17S U2 snRNP
Link: http://mips.helmholtz-muenchen.de/genre/proj/corum/complexdetails.html?id=2755
